M/G1 Transition
Homo sapiens, Harmonizome dataset Reactome Pathways 2014

Link: http://www.reactome.org/PathwayBrowser/#/R-HSA-68874
Set type: pathway

Genes (82):
CDC45 CDC6 CDC7 CDK2 CDT1 DBF4 E2F1 E2F2 E2F3 GMNN MCM10 MCM2 MCM3 MCM4 MCM5 MCM6 MCM7 MCM8 ORC1 ORC2 ORC3 ORC4 ORC5 ORC6 POLA1
POLA2 POLE POLE2 PRIM1 PRIM2 PSMA1 PSMA2 PSMA3 PSMA4 PSMA5 PSMA6 PSMA7 PSMA8 PSMB1 PSMB10 PSMB11 PSMB2 PSMB3 PSMB4 PSMB5 PSMB6 PSMB7 PSMB8 PSMB9 PSMC1
PSMC2 PSMC3 PSMC4 PSMC5 PSMC6 PSMD1 PSMD10 PSMD11 PSMD12 PSMD13 PSMD14 PSMD2 PSMD3 PSMD4 PSMD5 PSMD6 PSMD7 PSMD8 PSMD9 PSME1 PSME2 PSME3 PSME4 PSMF1 RPA1
RPA2 RPA3 RPA4 RPS27A UBA52 UBB UBC
